# APP (amyloid beta precursor protein) (part 2 of 2)

Organism: Homo sapiens
Source: GTRD 20.06
Method: at least one ChIP-seq meta-cluster of the factor in the promoter, -1000 to +100 bp from the transcription start site

Bound genes, continued:
NXPH3, NDUFV2-AS1, RESF1, ATP2B1, NEURL3, ADORA2B, FGF20, AP003419.3, WASL, AC064801.1, LTBP3, LHX1, FHIP2A, NOP2, MED4, ENSG00000226386, MISP3, PRDM16, GCLC, ENSG00000260778, CAV2-DT, UBE4B, MIOS, VEGFC, RGS9BP,
PPP6R2, BCAT1, DOT1L, EEPD1, ENSG00000255054, ZNF148, ENSG00000234571, SKI, MZT2A, CUX1, AKAP13, ARHGEF17, AC245014.1, TMEM50A, ENSG00000257830, ZNF354B, WNT2, POLR2C, OGFOD3, ENSG00000228485, FLRT2-AS1, SLC25A37, OR7E14P, FIBCD1, AC142472.1,
GLB1, GRB2, CDRT15P3, SLC30A4, RTL9, SUDS3, SYDE2, R3HDM2-DT, PCSK7, SVIL, EGLN2, FBXO6, PHLDA1, FAM21EP, ENSG00000251131, ZCCHC14, DAB2IP, GYS1, ENSG00000277782, C5AR1, ENSG00000181222, ACSS3, AL445490.1, NID1, STPG1,
TSLIG3C, RNF214, RBIS, PTPRG, SLC29A3, KLF7, KCTD21, MTMR4, TMEM121, MCCC2, BCL9L, AKAP1, EIF3M, NT5C, ENSG00000267395, SP7, CA13, LRRC8D, LOC101927708, ENSG00000225914, GTF2IP12, SDC4, NDUFA6, SOX17, PTEN,
FOXA1, FGF18, IGDCC4, CACNA2D4, TFAP2A, LOC102723971, PRPF40A, FAM20C, LINC00937, STX18-AS1, NIPA1, URAHP, MAPT, VDAC2, RAB6A, RAP2B, PDE2A-AS1, ENSG00000244619, INTS14, ENSG00000230658, ENSG00000275386, NECTIN3, TGM2, SLC16A14, ENSG00000229539,
LRRC24, KCMF1, ENSG00000234233, IL18R1, ENSG00000260430, EDN1, SLC18B1, SUGCT, APCDD1L-DT, ESCO1, TTC24, DNAJB14, ABCA15P, ZNF594, SYT7, LGR4, RN7SL784P, PATL2, LSM11, AC022613.2, MAP4K3-DT, SNTG1, AC125613.1, PITPNM3, AL353732.1,
BHLHA9, COMMD6, HMGB1, CLUL1, ENSG00000272710, MAPK12, GRAMD1A, CNEP1R1, UTS2B, ADAMTS14, GRHL1, ELOVL1, TBC1D9B, CRYBG1, MLF2, KIAA1614, GALNT10, RPL7, TLDC2, DCP2, ENSG00000258017, SMIM19, ADAMTSL4, NRXN2, NENF,
NSUN6, ZNF521, PTOV1-AS1, B3GLCT, CISD3, TEAD1, AL392172.1, GXYLT2, SPART-AS1, CCNYL1, AL357314.1, CEP135, C6orf89, CENPS, HIVEP1, ATXN2, AHCYL2, RPGR, OSBP2, LOH12CR2, PLEKHJ1, AP5B1, KANSL1-AS1, ZEB1, TIGD2,
PCTP, DZIP1L, WHRN, TCF7L1, AC022098.2, EFNB1, ATP5MC2, CALHM6, ZBTB17, ZNF786, NEO1, AC010198.1, VSTM4, ZNF280D, ANAPC13, TXNDC5, AC008115.1, ENSG00000256164, PBX1, AC242426.2, ITFG2-AS1, NTNG1, AC007563.2, ENSG00000261029, MELTF,
MPST, SMAD1, FAM171A1, LRP6, ENSG00000254929, AC091271.1, CATSPERD, PKNOX2-DT, LOC105371083, HRH1, TMEM41A, CCDC38, XYLT2, SUPT3H, MAN2A2, ENSG00000260173, SPATA20, EPHA4, CDC42BPG, PDE7B-AS1, TLNRD1, RNF144A, PLCB4, UBA5, F3,
CES5A, ATAD3A, ZNF236-DT, CALCB, AL591222.1, GFM1, PDE4A, ABCA3, AC007656.2, USP9X, KLHL21, KCNF1, GATA5, PALS2, GRK3-AS1, SEMA3F, ENSG00000269968, ADRA2B, MKX, PATL1-DT, MARCHF10, RASL10A, ARL2-SNX15, SH2B3, LRRC37A3,
ISY1-RAB43, AC110285.6, ENSG00000236255, ANK1, GBA1, USP47, STARD10, LINC02733, LINC00327, IAH1, SNX30-DT, PRPF18, ENSG00000260702, SH3RF2, DIPK2A, P4HB, ENSG00000233058, ZNF596, OAZ1, FEM1A, IDH3A, TRIM52, AXL, ENSG00000225506, DUSP13B,
LOC100996437, ATMIN, INTS10, NEK6, ENSG00000232983, TBC1D5, ITGB8-AS1, PDGFA, ENSG00000260338, AREG, TESC, LOC101927344, HMG20A, SLC7A7, GABBR2, OTX1, RGS10, ENSG00000235072, RNVU1-14, KCNS2, PLPP1, FBXO2, LRRD1, FAM78A, AC098614.1,
B9D1, ZFP36L2, PRDM10-DT, CENPB, AC073046.1, EPB41L5, RUNX3, RAB33B, ANKS6, KCNJ2, ENSG00000213888, SNHG19, NEURL4, EEF1D, B3GALT9, TENM3, NDUFC1, ENSG00000228322, DIS3L2, RNF7, RTN4R, MACIR, KLK10, NES, CUL7,
INTS6-AS1, RRS1, SNORD60, ENSG00000267280, PRR5L, NFIB, PHF3, CRIM1-DT, FAT1, ENSG00000182621, CHSY1, PKDCC, CBX3, KAT2A, SF3A2, IGF2-AS, SINHCAF, NPC1, TP53I11, SIRT1, CYC1, HDAC9, DCBLD1, ENSG00000253552, PKNOX2,
AC068389.2, S100A10, ENSG00000159216, Y_RNA, MIR3190, ENSG00000181741, KCNC4-DT, DRAP1, CDO1, CCNG2, MCRIP2, PLA2G4E-AS1, LOC124900217, TIPARP, NDRG1, NDUFV1-DT, MAT2A, PRR7, ABHD12, RCE1, ENSG00000124593, SLC35C1, DNASE1L2, LINC01844, TRABD-AS1,
INKA1, PDIA5, HOXC5, MROH5, KCNH4, ENSG00000228265, NECAB3, PHF10, AC007950.2, PTMA, PAWR, WASHC2A, SP3, CERCAM, ENSG00000282827, NGF, POMC, ISM1, BCAR1, CFAP20, UBE2E1, CUEDC1, ENSG00000216378, CREG2, HNRNPLL,
SLK, LINC01426, CNN3, ZMIZ1-AS1, DNAAF9, FOXA3, FA2H, SHISA8, ZFPM1, UBE2Q1, AL139807.1, FDXACB1, PEG10, ENSG00000229766, ACBD4, IGLVV-66, ENSG00000280303, KATNBL1, ENSG00000228956, SNHG7, ENSG00000248668, DIP2B, TOX2, ENSG00000186184, TAP1,
FZD8, EFNA4-EFNA3, RAB37, FAM120C, TNIP1, PGAM1, ARF5, TMEM106C, TBC1D1, PSMC4, GPR107, ENSG00000280852, HCP5, ENSG00000237980, TBX4, LIPT2-AS1, ENSG00000245958, RSAD1, NHEJ1, LRRC71, ENSG00000273345, WDR83, ENSG00000260219, AP001432.1, LINC01116,
C1orf220, AC022364.1, ELOA-AS1, LINC01990, GFRA2, PFKL, SPSB1, CBLN2, GINS4, INTS6, ALOX12B, FGF19, DGKQ, ITGA4, IL15RA, GRSF1, PARN, SLC9A5, JUND, BCL9, VTA1, FBXO4, AP004609.3, USP3, PPM1J,
ZFHX3, DCTPP1, AKAP10, FAM81A, SRD5A2, TTC13, PARVA, ENSG00000230515, ANKRD31, CAMK2B, ENSG00000229291, HSPA1A, TADA2B, EVA1C, SLC24A1, MTG1, MICAL3, ENSG00000272259, RGL3, PXDN, NME1-NME2, DTX4, AC007601.2, ENSG00000215440, ILDR2,
VPS37D, MSC-AS1, DOP1A, AP003071.1, LAMTOR1, IRS2, IL17D, MED23, TSSC4, TNIP2, ZNF703, ENSG00000263809, TMEM108, MTLN, LINC02210, CYFIP1, ENSG00000276784, RN7SL3, PIK3R2, C1QL2, CIC, ARHGAP22, AC106739.1, FAM107B, ZNF439,
AFMID, FZD5, ENSG00000271857, MESD, TGIF1, LOC101929270, CD274, TYRO3, AL645608.8, CTNNA1-AS1, EFNA4, BBS12, AOPEP, SEMA6B, CCDC110, GDPGP1, CLCN7, TTLL7, APH1B, ANKRD36, ZNF536, SHISA3, E2F3, ADCK5, FGFR1,
RNF220, PSKH2, USP14, RN7SL525P, ENSG00000268858, CA4, TNRC6B, ENSG00000267737, RNY4, WDR41, LOC107986277, ENSG00000236527, THOC6, G6PC3, SIRT6, PRPSAP1, COL12A1, SLC4A8, NANOS1, TRIM13, ABCB8, MIR6781, LRRC8C, ENSG00000261202, AC002094.4,
NDUFA12, PCOLCE, CTDSPL, CABIN1, INCA1, KAZALD1-DT, NADK2, ENSG00000271335, ACVR1, VEZF1, GDI1, USP24, RFK, PCMTD2, UBASH3B, GTPBP1, SOX12, AC025048.1, ENSG00000225979, TNNT2, AC108142.1, OGFRL1, ENSG00000269954, TNFAIP3, METTL21A,
PMFBP1, PPCDC, HMGA1, JUP, ENSG00000229947, CEBPB-AS1, JMJD6, MED13L, CYP51A1-AS1, WNT7A, ENSG00000260249, BMP2K, YWHAQ, HEBP2, UQCC6, NRAV, ZNF341, FAM157A, ARHGEF18, MEX3B, CFAP54, PLEK2, ENSG00000229582, ENSG00000279579, ARHGEF2-AS2,
RNU6-409P, TSPAN12, GLRX2, PRKAG2, DALRD3, ST3GAL4, AC009065.1, AZGP1P2, KCNN2, PRDM2, DICER1, CAPRIN1, NDUFB10, ENPP3, AP001412.1, ASIC1, PXDC1, ORC6, ZNF398, TIA1, UBE2E2, GALNT18, TMPO-AS1, MKNK2, SLCO3A1,
C1orf53, C5orf24, GLIS3, ZBTB47, TMSB10, RCOR1, B4GALT7, CHMP5, AC100835.1, CTNNB1, ENSG00000282199, GGA2, RAPGEF1, TCEANC, PIP4P1, SMG7, ATP11A, PIP5KL1, KLHL7, WASL-DT, AL365295.1, ADAM11, PRO1804, ENSG00000245552, LINC01018,
LOC730668, TSSK3, ENSG00000273154, NRG1, SAMD11, UGDH, DRD1, MAST1, ANKRD17-DT, SPINT2, ENSG00000228791, CAPS2, AC137590.2, ENSG00000259347, ZNF114, HGFAC, MAP7D1, ENSG00000280440, STARD7, NFKBIZ, GATAD1, EHBP1, NUTM1, GRN, ENSG00000271888,
ABHD5, OAT, APOO, THUMPD3-AS1, SGO2, TOMM40L, BAHCC1, LRIG2, PLXNC1, EEF2K, AP000757.2, CABP1-DT, RPL26, KIAA1671, HTR7, ENSG00000280890, KBTBD4, PRDX5, AC092720.1, PDK2, TRUB1, ENSG00000278144, ENSG00000245322, NPAS3, RNU6-1309P,
ARL6IP4, RASGRP1, MAP3K5, CMTM3, SLIT2, ADRA2A, ENSG00000272967, SNX19, ENSG00000277427, ENSG00000186369, ENSG00000164053, PTP4A2, JAG1, ENSG00000247699, MCAM, ENSG00000273179, NR1I2, MXD1, GPX4, COQ2, CRYZL2P, RHBDF1, TCP1, GDNF, BMP1,
PKM, ANO1, NOP56, RPL23AP21, POP4, WDR47, GRIN3B, THBS4, GULP1, RNF149, DLG1-AS1, ENSG00000274430, ENSG00000276771, NEAT1, OSBPL3, NAE1, NT5M, STX17, SCN4B, C12orf75, AC079834.2, SSBP3, VEPH1, RNF152, DPY19L2P3,
MAN1B1, RAPGEF3, FGF14, REX1BD, SMS, GFI1, PLEKHH3, NR2F1, AC008608.2, CSGALNACT1, AP002433.1, LHX6, TMEM91, TENM4, THOC7, ENSG00000238123, LOC100652758, PHLDB2, CTTNBP2, PCDH9, ENSG00000253535, SETBP1-DT, AC008734.2, LRRC37A5P, APBB1,
ENSG00000261067, HPCAL1, OXSM, NDST1, ZNF843, MB, R3HCC1, GRAMD1B, JMY, H2AZ1, TMCO4, AP2A2, ATG7, TARID, ATP9A, ENSG00000206120, TPD52, MPP2, DAGLA, ENSG00000280916, DNM1, ENSG00000258446, AC110769.1, EXOSC1, PARP8,
AC134772.1, BAZ1A-AS1, STIM1, ITGA6, IL17RD, LINC01465, PPP2CB, PACS2, ENSG00000251670, ENSG00000256028, SLC27A2, POLR3B, CTBP1-AS, POLD3, AC004825.2, SPTBN1, CHAC1, OSBPL6, LOC124903031, SLC20A2, GRIFIN, AKAP12, RPL10A, SQSTM1, HOXB-AS3,
TMED8, TPPP3, GPR161, SCAF8, XYLB, ATXN2L, CTNNA1, ZFPM2, MOK, WDR1, GPRC5B, MPLKIP, GGACT, CPNE7, AL138995.1, NCKIPSD, HOXA10-HOXA9, VIM, SBDSP1, NAPA, PLEC, TTLL6, ARL6IP6, UBE2B, MT1JP,
RAB11FIP2, CALB2, METTL24, NFKB2, OLFML2A, SERP1, ZHX1, AC068418.1, AC073283.2, KCNG3, IGF1R, AC068987.2, C20orf203, PELI2, SRSF3, GS1-24F4.2, ITGA8, ATP1A1-AS1, HOXD8, MRPL17, FOXN3, VARS2, SBNO1-AS1, NDST2, ENSG00000236307,
ZNF185, ZNF783, TNFRSF10C, ENSG00000276141, CEBPD, CARMIL1, MIR3613, COBLL1, SULF2, ERMP1, VPS26B, AC009720.1, PALM, VDR, NR2F1-AS1, BZW1, TUBG1, AC015967.1, GRK5, CPEB2, REEP5, LIPA, NFKBIA, NT5C3A, MATN1,
CEBPA-DT, ALDH1A3, TMSB4X, ENSG00000224321, ATOSB, PLD3, MELTF-AS1, TFEB, SPNS1, AC116036.2, TET1, NFIX, ENSG00000226435, NOL11, NGLY1, LNCOC1, TMEM242, ENSG00000228327, FAR2P3, ABCC5, EIF2A, ENSG00000267852, LINC02614, LOC101928796, HAS3,
ITPRID2, CIDEB, LINC01829, R3HDM2, CCN1, HS3ST3A1, IFT38, NT5DC2, FGF8, CD55, BZW1-AS1, ADGRL1, ATP13A3, MZT2B, B3GALT4, SMPD4, ZNF704, TNFRSF12A, SLC39A3, HINT3, UBE3A, CUL4A, IGHMBP2, SYNGR1, CAPN1,
BTBD18, TIGIT, TMEM116, ENSG00000233547, IQSEC3, SPRY2, PDLIM5, ZNF219, PCBD2, CNIH3-AS2, ENSG00000251161, BNC2, RPAP3, NACC2, CCDC7, GALNT4, TMEM9B, NDOR1, IFT46, ENSG00000235501, GAS1, LRP4, ENSG00000245694, DIO3OS, FANCA,
MOB3B, KTN1-AS1, ATXN7, ATAD2, ADRA1D, LOC124905134, RIN3, PXT1, SRSF4, NME1, ENSG00000225205, APLP2, RAD51D, SEMA4D, ADH5, BAIAP2, ATP2A2, GNPTAB, SCAP, FRMD6-AS1, SGSM2, TMEM268, ENSG00000270177, SPOCD1, FOXP4-AS1,
STC2, ENOX1, SPESP1, COMTD1, EDIL3-DT, WSCD2, DBNDD1, RC3H1-DT, NALF1, NRSN2-AS1, MRPL37, ENSG00000253549, SCAI, EEF1A1P45, CALM1, CEP76, GAS7, PRIM2, ENSG00000250634, ARRDC3-AS1, ITPKB, RALGDS, FNIP2, ARHGAP42, GATA3,
AC074286.1, BEND6, RAI14, PGBD2, PRSS48, ENSG00000142539, TRAF1, IBA57-DT, SEMA6A, ARRB1, TLE1-DT, DIRC3, TPM1, GPAT3, ZNF620, SOX6, EID1, MEF2A, ENSG00000260213, TMEM51-AS1, RRP9, MAFK, HIF1A, AL359182.1, TJP1,
PSORS1C1, ENSG00000260927, ENSG00000227790, TBX10, CDH24, AC022509.3, KAT2B, GNAI1, LINC01547, RHOBTB1, ENSG00000272502, OSGIN1, IQGAP2, GLS, EYA4, AP000769.2, ENSG00000154874, ZFYVE9, ENSG00000240006, MICA, DDX59, AGO2, AL109976.1, PLXDC1, TNK2,
SYNGR2, PLAG1, PNRC1, B3GAT1, ADRM1, WDSUB1, OMA1, LRATD1, ENSG00000279539, RASSF7, DDX11L10, HSPA1L, LOC124904411, WASF3, AC134312.6, RNVU1-15, UPP2, AL161756.1, PCBP1-AS1, ENSG00000244879, MOB3A, ASIC2, TPD52L1, AL392046.1, MCL1,
DLG5, MRPL21, HDAC4-AS1, FKRP, MET, SLC38A1, AC009961.1, C9, RAVER2, ING5, ST6GALNAC2, CAPZB, CASP6, ENSG00000228616, NOTUM, CACNA1H, AC121761.2, INTS5, HOXB-AS1, JAKMIP2-AS1, ARL5A, TLE4, KBTBD3, RNF216P1, FMNL3,
AC073842.2, MYG1, SPAG1, EXD3, HSPG2, CASP8, NREP, CNIH3, DAB1, MAP3K4, CCDC97, DENND3, MIR1302-3, PAFAH2, ARAP1, IGF2, CAPN2, COXFA4L3, TAX1BP1-AS1, ENSG00000186854, ADAP1, ENSG00000226747, KCNB1, RARS1, ENSG00000267278,
PREX1, NELFA, SEMA4G, CDK17, MAGIX, RXRA, TIMCC, PPA2, TREX1, ADHFE1, CLK3, TOLLIP, TMEFF2, ENSG00000234076, COX6CP7, STK32B, HSD17B12, ENSG00000273106, MYO5A, TSPEAR-AS1, CLTB, TRPC4, ENSG00000236333, H3C10, TANGO6,
PCID2, ENSG00000185960, AC114803.1, SHROOM1, PEX10, SIK2, CHCHD10, PIN1-DT, RND2, ABL1, PIM1, ENSG00000260742, SGK1, PTGER4, ANKRD44, AC026471.3, SYNE1, CCDC142, MIR100HG, NBPF1, ZBTB20, ARHGAP40, CLPB, GTF2IRD1, APTX,
AC008406.3, HNRNPA2B1, GRIK4, SSPN, DPP7, LMTK2, AANAT, RICTOR, SRPRA, RASAL2-AS1, BAALC, GHRHR, DIO3, TLCD4-RWDD3, RRAGA, G3BP1, ZEB2-AS1, ITGB1, SPHK1, IFT140, PTGR3, BTBD3, KCNC1, LETM1, MT1E,
ZYX, ITGB1-DT, SNORA16A, CDKN2B-AS1, ENSG00000261717, TTC5, P2RX5, RPH3AL, ERAP1, SNRPE, BAIAP2-DT, ACTB, SPAG7, MED12L, ABCF3, PSTK, PHYH, AC099343.2, AP2M1, AC010761.2, HAPLN1, PPFIA1, LINC02268, C2orf42, PHLDB3,
POU2F2, MND1, CIT, PSME2, ENSG00000266149, STAG2, ENSG00000226355, PRKCQ-AS1, BOLA3, PIK3R1, ENSG00000229862, BRINP3-DT, AC005779.2, BAG1, PRKG1, SCRN2, HASPIN, RND3, LINC01511, FAN1, LINC02324, SRRM3, MIR7974, DHX15, JMJD1C,
HSPA2, STRN4, SMARCC2, RGS12, CDYL, MYO1E, FAM110B, UQCRFS1-DT, EFNA5, LOC105373974, CCND3, TPBG, PIK3CB, ABHD6, ENSG00000180071, PYCARD, ENSG00000260657, ARTN, RANBP17, GRAMD1C, SPON2, PKN1, NOX5, TENT5A, GRK6,
ENSG00000274922, ROM1, DNAH2, PER2, CDC42EP4, FLNC, U47924.2, LAMA3, CDS2, TST, G6PD, TCTN3, SRP14, RASL11A, AP000936.1, AL450992.1, ENSG00000256514, AL117378.2, ENSG00000225511, ENSG00000202360, NDUFAF6, ACSF3, AC087392.5, Z99572.1, CDH4,
CYP1B1, ENSG00000250914, BICRAL, HOXB5, TFAM, SMYD4, TIMM44, DYSF, CRACD, SHROOM3, SMAD3, AC091062.1, CAPN1-AS1, HLCS, LINC02872, HOXA5, EFNA3, AC010761.6, KITLG, ZNF292, CASC11, SMPD4BP, AC078828.1, ATP5PF, TMEM44,
USP4, PHB1, PRKN, MED24, LIN28B-AS1, AC018926.2, EXOC7, CLDN6, CT75, AC245014.3, GLYATL1-AS1, BEND3, LINC02615, USP42, PRKAR1B, DUSP10, SYDE1, MTA3, CARM1, SPTB, SEMA6D, YTHDF3, PWWP2B, DTNA, CERS4,
C1QTNF6, ATRNL1, MYO1D, MRPL9, AP003068.3, DNAJC25-GNG10, ANGPTL4, DNAAF5, ODAD1, AC117394.2, ETV6, FBXL14, GAS2L1, FKBP4, ZNF558, C1orf21-DT, SESN1, PAX5, ATXN1, NOG, ADNP, AL354813.1, ENSG00000111850, NRP1, CFAP184,
AGFG1, PHF20L1, AC100793.2, RAD23A, ST3GAL5, SAP30L-AS1, TRABD2B, AL513314.1, MAP7-AS1, SNHG20, RPP30, WNT7B, ZNHIT2, HERC5, AC100778.2, STX3, LINC00853, SPRYD7, PSME3, LRIG3, GPAA1, ARK2N, LMO1, TLL2, ENSG00000267325,
AC098828.2, PAN3, CCDC88C, GLTP, ORAI2, PPARG, GAA, INPP4B, KDM5A, ENSG00000267751, KCTD11, HPCA, LTBP1, CDV3, DENR, MMRN1, TBC1D22A, CSTF2T, PDLIM3, CXCL3, KMT2C, BMPR1A, UPK2, ENSG00000255533, ENSG00000250339,
ENSG00000239911, EPS15, CDK5RAP3, MCM3AP-AS1, ENSG00000230185, PARP3, SHC4, CTSZ, RUSC1-AS1, ENSG00000105793, SF3A3, TRPC3, SRM, PXYLP1, HR, DNMT3B, ENSG00000250762, NPY1R, CHIC2, GNAT1, MIR5696, ASF1B, TINF2, ENSG00000259054, UBE3B,
SNHG12, ENSG00000235159, AHCYL1, GADD45A, WNT11, BTG1, AC009093.2, AL162713.1, ZMIZ2, PTK7, MRPL20, CACNA1A, CSNK2A2, RNU6-1044P, CHST11, RPRM, CFAP65, ATG16L1, GEMIN6, AC087280.2, FTCDNL1, SEPTIN8, AC103724.3, AC011445.1, SH3RF3,
KDM6A, RRAS2, SRSF2, C14orf132, PPP1R26, NABP1, GTF2I, MNAT1, WDR38, ENSG00000197182, EXT2, SYT9-AS1, RBM17, CRYGS, LINC01149, PIEZO1, BHLHE23, SLC25A4, FOCAD-AS1, COTL1, ITGA9-AS1, COQ8A, AC002456.1, FMO5, RHBDD2,
RNF216, CELF2, PATZ1, ETS2, ANKRD18B, AL645939.4, ARL4A, AL049597.2, ENSG00000200084, LOC105371789, MKKS, PLA2G12A, TP53I13, METTL5, C19orf47, LAMTOR5-AS1, ERG, PFKP, LINC02762, GATA6-AS1, MSANTD2-AS1, BAMBI, DCLRE1B, ASTL, SPRY4,
CUL5, LRPAP1, RASGEF1C, KLF11, TNPO1, MTNR1B, ENSG00000223508, KCTD1, MIR6720, BPTF, LMO4, SLC2A1, UPF1, AP000640.1, ENSG00000234678, METAP1, EIF4A2, CA2, MAML2, ENSG00000249216, LINC00620, TYSND1, ABHD17B, ARHGAP44, C1QTNF1,
CDYL-AS1, NGFR, CYREN, AC068790.6, AC004854.2, SNHG5, EHD2, ZNF616, GSE1, PRKD3, FAM228B, MMP11, DNAJB13, LRRFIP2, ATP6V0B, CDK13, RBBP8, TMEM256, ENSG00000272081, SLC25A12, AL356859.1, SYT17, PINK1, PPP1R3C, MTF2,
SUSD1, NBN, ENSG00000279742, PEX5, RGS7, CCDC175, RNLS, TMEM179, ENSG00000254363, CTDSP1, POLR3E, ADORA2A, RPS20P29, FAM86JP, FBXO31, BCL11A, GSTP1, ZNF75A, CIMIP5, NR2F2, USP38, EPHB3, ABHD15, ARID1A, MAPK14,
EIF2AK4, PLIN2, ENSG00000279673, TMEM163, MIR7153, LEPROTL1, LGALS3, NKD2, TNRC6C-AS1, SCRIB, TLCD4, THRB, CSPG5, TM7SF3, EML2, RAP1B, NOC3L, CELF5, NHLRC1, C3orf49, ENSG00000270761, PRKCQ, SPOCK1, CDHR3, ME3,
SELENOM, TMEM60, DHH-AS1, FAM131C, EXOSC3, ENSG00000276538, KANSL3, TRPC2, MDGA1, PHIP, RNF103-CHMP3, PTHLH, BIRC2, MARCHF2, AL008718.2, MNMIP1, LGR6, RAB33B-AS1, OXSR1, CDC42EP3, IZUMO4, ZNF664, VHL, CUL3, ELP6,
DDX11L5, ENSG00000232504, RAF1, FHL2, ENSG00000156273, ERP29, SAMD3, C1orf105, ENSG00000251357, RBM45, LOC124903931, SNORD50B, IGFBP3, AC005746.2, PLEKHG2, ZNF767P, LINC01191, PDLIM1, EXTL3, SCLY, COL1A1, PRSS12, ENSG00000271538, KIF1C, SGMS1,
TSC22D1, ELOVL2-AS1, ABCA4, FBXL19-AS1, ENSG00000251550, MEST, BLOC1S3, MMP14, INTS1, ATP6V1E2, LNCTAM34A, UBA52, RGS5, CDK6, VPS18, VAV2, AXIN2, RAB12, SMG6, ARMC7, DOCK10, LOC100506474, ZSCAN25, ZGPAT, BRWD1,
BCL2, PTPN21, RAB4A-AS1, CCNJ, TTC7B, FST, ENSG00000243491, GNAQ, TBX5, HDAC10, NPTX1, TNIK, PALLD, TWIST1, CT62, CPED1, LINC-PINT, EXTL3-AS1, COL14A1, AC011374.1, CTIF, PIK3CA, CCDC88A, ENSG00000249240, TMEM59L,
ENGASE, LDLRAD4, CDC42, ALPL, LINC00229, GCH1, RNF145, CNBD2, KSR1, SPRED1, ACSL3, PARD3, UGP2, TRNP1, SORCS2, LRIG2-DT, KIAA1191P2, GBX2, STT3B, AC005332.4, TRAK2, CRYZL2P-SEC16B, RCC2-AS1, MFSD2B, TMPPE,
PTCH1, PXK, ETFBKMT, BATF3, SH3BGRL3, TMCC2, MAP1LC3B, HECW2, BIN1, PPP2CA, PPP2R5B, RRP7BP, CPE, PLK2, SMIM5, PGM5, ENSG00000228432, PHTF2, CTDNEP1, RCAN1, TMEM170A, MINAR1, CNTN2, CRADD, PLEKHA8,
SLC26A6, TRIM14, SOCS1, SNORD12C, LOC101928053, ATG16L2, ENSG00000243347, SMCO4, RWDD3, ZFP64, COL6A2, NKAIN2, PCNX1, Z93930.2, GRK3, RN7SL45P, RNF182, KDM7A-DT, SERP2, MGAT5B, ELOC, NTN4, POLR3A, PTGR1, PRMT9,
RFTN1, ENSG00000278966, LINC00886, EEF1A1, DMKN, ZHX1-C8orf76, DUSP22, CNTFR, SLFN12, BORCS5, ALAD, AL583722.2, PIP4P2, WNT9A, DOC2A, ACAD11, DNAJA1, HOXA6, PLPP5, AL161668.1, PGGHG, NPDC1, MXD4, CITED4, RPS2P46,
MAZ, RUFY4, CRIM1, AC104123.1, ARHGAP20, UQCC2, FNDC3A, SOD2, CBFA2T3, LINC03126, RPL13, MIR4449, ELAPOR1, ENSG00000238132, IGLV6-57, ATP2B1-AS1, NEMF, AGTPBP1, ENSG00000258503, AP003119.3, PKD1-AS1, PPIL4, HNRNPD, FLT3, GABARAPL1,
ERCC1, BMPER, DICER1-AS1, INTS7, SPAST, AAAS, STK17A, NOL9, GGT7, ATP7B, RPLP0P2, NEMP2-DT, TEDC1, PCNA, TRAM2, CHD1L, ZBED8L, ENSG00000236352, AC128687.2, SLC5A2, CAB39, GAS1RR, TRAPPC2L, ENSG00000253882, ZBTB34,
LAMB2, CREB5, ENSG00000254670, TDP1, SLC9A3-OT1, ENSG00000260493, ENSG00000258633, GNG12, PRKG1-AS1, ENSG00000229931, RPL39L, MIOX, ENSG00000188002, CRLF1, TNKS2-DT, NRP2, FGFR4, AC254633.1, ARHGEF10L, KIF1B, MEX3C, REV1, C17orf58, TTC28, ZNF594-DT,
ENSG00000278952, TCF4, SLC39A1, PPP1R37, PLK3, ENSG00000256407, MIR4300HG, ENSG00000226803, KCNMB4, DLG1, DCXR-DT, SOCS2, P4HTM, ENSG00000236153, KMT5A, STIM2, CCDC92, POLM, MIR153-1, SLC4A8-AS1, ZNF655, SLC39A10, AL157888.1, ZMIZ1, ENSG00000177418,
ENSG00000226767, ENSG00000283224, CD81-AS1, UCHL3, MGAT5, C10orf88, AL021878.2, HCRTR1, SCAMP1, LETR1, ENSG00000226239, U2AF2, ARID5A, KCNIP3, H2AC25, HS3ST1, SYMPK, KLF4, TXNRD1, TSFM, MIR4672, SLC25A29, LINC01775, LSM3, ODC1,
URGCP, ZNF25, AC025165.5, PITPNM1, MRPS30-DT, AHRR, ENSG00000271443, HDAC4, PITX1, BCL6B, PRSS51, MIR4492, ACTR2, CXXC5, ENSG00000250600, MRPL58, KCTD6, SMIM29, PSMG4, ITGA9, PLCD3, ENSG00000273189, SLCO2A1, RNF2, ITGB5,
CORO2B, RERGL, AGAP1, RCC1, STX16, LINC02458, SEPTIN5, PSMB9, MTHFD1L, MIR1538, PTPN14, CYP1B1-AS1, CRACR2A, FLVCR2, LINC00881, MKRN1, DAPK2, PYCARD-AS1, ENSG00000255568, MYL5, NUMA1, DLL4, SYNM, ARHGEF2, ADCY3,
FLOT1, ENSG00000249673, NR3C1, AC003102.1, CDK9, NPM1, SNORA57, RAB27A
